# peroxidase activity

Organism: Xenopus tropicalis
Source: Gene Ontology annotations
Aspect: molecular function
Evidence codes: IBA biological aspect of ancestor; IEA electronic annotation

Catalysis of the reaction: a reduced substrate + ROOH = an oxidized substrate + ROH + H2O.

Genes annotated directly: enables, IEA (11):
- duox1 (dual oxidase 1)
- duox2 (dual oxidase 2)
- gpx1 (glutathione peroxidase 1)
- gpx2 (glutathione peroxidase 2)
- gpx3 (glutathione peroxidase 3)
- gpx4 (glutathione peroxidase 4)
- prdx1 (peroxiredoxin 1)
- prdx2 (peroxiredoxin 2)
- ptgs1 (prostaglandin-endoperoxide synthase 1)
- ptgs2 (prostaglandin-endoperoxide synthase 2)
- pxdn (peroxidasin)

Genes annotated directly: enables, IEA; IBA (6):
prdx6, tpo, gpx7, mpo, gpx8, epx

Further genes annotated to more specific terms (17):
- alox5ap (arachidonate 5-lipoxygenase activating protein)
- cat (catalase, gene 1)
- cat.2 (catalase, gene 2)
- cat.3 (catalase, gene 3)
- cp (ceruloplasmin (ferroxidase))
- gstk1 (glutathione S-transferase kappa 1)
- LOC100127860 (uncharacterized LOC100127860)
- LOC100494804 (catalase)
- ltc4s (leukotriene C4 synthase, gene 1)
- ltc4s.2 (leukotriene C4 synthase, gene 2)
- mgst2 (microsomal glutathione S-transferase 2)
- mgst3 (microsomal glutathione S-transferase 3)
- prdx3 (peroxiredoxin 3)
- prdx4 (peroxiredoxin 4)
- prdx5 (peroxiredoxin 5)
- txnrd1 (thioredoxin reductase 1)
- XB5796436 (provisional ortholog of microsomal glutathione S-transferase 3)

Identifier: GO:0004601
Synonyms: peroxidase reaction
Parent terms: is a antioxidant activity; is a oxidoreductase activity, acting on peroxide as acceptor
Child terms with annotated genes: catalase activity (4); glutathione peroxidase activity (15); phospholipid-hydroperoxide glutathione peroxidase activity (1); NADPH peroxidase activity (1); peroxiredoxin activity (6); haloperoxidase activity (1)
